Organism: Homo sapiens
Source: Harmonizome dataset DisGeNET Gene-Phenotype Associations
Set type: phenotype
Association: gene-phenotype associations curated from genetic association studies
Measurement: genetic association by data aggregation from genome-wide association and other genetic association studies

Genes (759):
MYEOV, NIPSNAP2, SUFU, METTL15, WDR7, AGBL4, RASIP1, WIPF1, COX5A, MAML3, DNAH3, DGKH, PHB1, AFAP1L2, SOX6, SBF2, NADK, RAPSN, AKR1B10, STARD6, EHMT2, BAHCC1, NRXN1, CSRP3, RNF130,
UTP25, FOSL2, ZNF385B, ZFHX3, WNT2B, HOXC6, ZC2HC1C, PLXNA1, NEDD4L, KCNQ1, CERS5, CDH13, NCOA7, HNF1A, UBE4A, ZBTB41, PDE10A, FER, INO80, PRKCE, PREX2, CYP17A1, SKI, FAM174B, CPS1,
CTNNA3, PODXL, LMAN1L, HNRNPA1L3, DDI2, UGT2B7, GLIS3, CNTN4, ARHGAP29, ZNRF3, ITGA9, ARSJ, ARL17B, RBPMS, HSPB7, PPP2R5E, LRCH1, ERAP1, TFCP2L1, IGF1, CASZ1, FHL5, S1PR2, ADO, PALLD,
TUBB1, CERT1, C1orf167, CRTAC1, PHACTR1, HOMEZ, GNA11, FRMD3, EVA1C, MYT1L, FADS2, SLC6A6, CWC27, SLC30A3, INSR, MEIS1, SNRNP70, LYN, ATP12A, SOX7, COMT, ATAD5, DNM3, ZFAND2A, ADCY9,
THADA, CACNB2, APOA1, PLCB3, PRKD1, CRK, KLHL29, PPL, TTN, CDKAL1, FGD5, AKAP13, DBH, PRKD3, MICAL3, SH3TC2, CREB1, PRKAG1, CELA2A, PGPEP1, SHROOM3, DLEU7, PTCD2, EPB41, DVL1,
ZNF618, SGCD, LHFPL2, FAM13A, NOS3, SUGCT, MAP4, PHF13, AEBP2, GCK, ARHGAP25, PSMD5, WT1, ZBTB38, NBEA, SLC25A47, FTO, PDE3A, SENP2, NREP, MRAS, MXD4, FERMT2, PTK2, HMGA1,
ZNF831, SCAMP5, FOXC1, PRPF40B, FADS1, POLK, BRD1, BCAR3, SERPINA1, ALDH1A2, CLCN6, PRKG1, FYN, TOP3A, ENPEP, EPHA6, NGF, TRIP12, FGF5, GJC1, ADGRV1, REXO1, MTHFR, KANK2, SCAF1,
KPNA4, ITPK1, AS3MT, HIBADH, NEDD8, JPH2, RTN4, RCC1, NAA25, SYNJ2BP-COX16, PDE11A, PPP1R1C, GSDME, KDM4B, ATPAF2, COX16, ULK4, TSHZ2, DNAAF10, CYP2C19, APOH, POC1B, PAFAH1B2, NCAM1, ROBO1,
APOE, GDF7, DENND2A, OPRL1, ITGA11, GPN1, PHTF2, MAPKAP1, EHD4, GIPR, LZIC, XKR6, EBF2, NPR3, ATP2B1, NPR1, PLPP3, CREB5, MRPL35, GDF2, RGS6, NSD3, SLC22A7, TCEA2, ZCCHC8,
MIX23, TCF7L2, KDM2B, TNS3, SIPA1, IP6K1, CADM2, PHF21A, WASF2, COL21A1, MORC3, TRIM59, C20orf203, PHACTR4, NEK10, ELFN1, RPTOR, LRRC8C, PLEC, PHC3, ATXN2, ZNF423, MINDY4, RORB, ARHGAP27,
PREX1, GCKR, MMP26, TNS2, BAG3, NRG4, EYS, SEMA4A, HS6ST3, HSF2BP, MLF1, SVEP1, CEP68, HTR4, FBRSL1, PKD1, BZW2, MLLT3, GRIN2B, SEPTIN9, SHB, MRPL23, TBR1, ZSWIM7, SLC39A8,
OPCML, AHRR, DOT1L, EVX1, MYBPC3, EML6, GIP, PLEKHA1, SLC25A26, MCF2L, GLYAT, ZNF827, BANK1, ITGB5, HHIPL1, NOX4, FURIN, LRBA, ZC3HC1, PTCD3, CHLSN, LIMA1, PSMD11, KCNJ11, CMIP,
MAD1L1, SLC28A1, DNAJC18, DCBLD1, RGS19, PPP3CC, ZFPM2, ALK, MECOM, C1orf21, RYK, CDC123, ARHGEF3, HSCB, HIPK2, EDNRA, PTEN, PLCD3, CYP11B2, ARL14EP, LSP1, RNASEH2B, TSNARE1, CEP164, NEDD8-MDP1,
PRKAG2, PDGFC, PSMA1, GPR20, HERC4, LMTK1, PLEKHG1, MKRN2, ANLN, RTEL1, ZFP91, TNRC6A, RDH10, FARP2, CCT6A, PPP2R2D, TENT5A, KANSL1, CCND2, LRP4, MOV10, PRXL2A, HMGA2, L2HGDH, DNAL1,
EML1, MSH5, JAZF1, PKD2L1, TNXB, ACVR2A, ZBTB10, SNTG1, PIK3C2A, PECAM1, NRIP1, RERE, SOS2, ZNF98, ASTN2, POP4, GATA2, BCAS3, ADCY4, FAM174A, FBN1, WWP2, TNFSF12-TNFSF13, HSD17B4, CPEB4,
MED21, PDE3B, ITSN1, SLC17A6, TGFB2, NIN, CABCOCO1, MSRA, DENND2B, SLC14A2, PLCG1, PRDM16, UBE2I, TRPM7, GATA4, TRIOBP, TASOR, FAM167A, KCNK3, INPP5A, FN1, EPB41L2, GDF10, FGR, CYTH1,
PLCE1, TMEM87B, ARHGAP26, CEP120, SLC25A37, RP1L1, ARID5B, RABGAP1, GNB1, WNT9A, SH2B3, SUGP1, EXOC3L2, CELA2B, AP3D1, DCAF4, FBN2, EIF2AK4, ZNF521, PXDNL, CDC16, TNKS, SYNJ2BP, RAC1, LATS2,
WBP1L, ARVCF, COBLL1, SWAP70, LIMD1, IER5L, NDUFAF6, NUDC, OR5B12, OMD, SMCR8, LCORL, CLOCK, TCF7L1, PRDM6, CELF2, PTPN11, VCL, MLXIP, SZT2, SLC45A4, MCPH1, ZNF875, RGS3, SLC20A2,
CAPZA1, GML, GOSR2, NRCAM, UBASH3B, ABHD17C, LOXL1, DDX19B, NBEAL1, SIPA1L2, POM121C, EDN1, ABCA3, CUX2, TBX2, PPM1E, BMPR1B, PPP6C, PEPD, NME7, LIPC, DYNC1LI2, NFKBIA, PTGFR, TTYH2,
CDK6, PRDM11, ARHGEF12, MYH11, RRP15, SETBP1, ATXN1, PKN2, CRIP3, PALS2, TMBIM6, CYB5B, CYP21A2, CNTN5, STN1, AMPD3, SORBS1, DUSP16, CDKN1B, HTRA1, AJAP1, SEMA5B, RBFOX1, SCAI, GTF2B,
NDUFA2, TMBIM1, CLGN, EBF1, TUBD1, SORCS3, COL9A3, CRB1, CORO7, YES1, TEX14, SIK3, ASB15, CAMK2B, MIIP, PIGC, FGD4, DIP2B, FRYL, ALG9, PHIP, NFATC2, TASOR2, STK3, TBXAS1,
BORCS7, NT5C2, GRM7, FAM193A, CCDC141, OLA1, RBM47, LOC100506127, PCNX3, LSM1, SF3A3, XPR1, SMOC1, HSPA12A, FES, PLK2, ANKRD13A, TCF4, INS-IGF2, CDH18, PAX2, CCDC30, TNFSF12, ARHGAP24, SGIP1,
PLCB1, BAZ1B, AUTS2, PIP5K1B, PLXNB2, ZFAT, GNG7, KDM5A, LIN54, TCF20, ZDHHC18, PAX6, CSK, C14orf93, MAST4, NUP205, RRP1B, IRAG1, THSD7B, SLC4A7, NCALD, MDM4, PRKG2, WFDC1, BAG6,
AFAP1, ANGPT2, DRC3, PAQR5, IRF6, HRH1, XPO1, BRD4, ERBB4, ZPR1, SYT1, TFAP2D, ATG7, MPPED2, GUCY1B1, GSE1, GPR137B, RRAS, PTPRD, IKZF2, FRY, UNC13D, PNKD, BANP, TNRC6B,
MED13L, DDX5, YEATS2, CDKL1, MYH6, SEMA4C, PINX1, PLIN2, SLC2A4, NMT1, HDAC7, WDPCP, CRTC3, LEF1, ADRB1, TMEM161B, TRAF7, PDE8A, RPS6KA2, SYMPK, MAPK4, NHERF2, LRRC10B, HIVEP3, ATF1,
TTC28, CENPP, UBAP1, MAPT, HIC1, HGFAC, KLHL32, HOXB7, CCDC6, ESR1, CFAP251, ZFP36L1, HEATR5B, ACOX1, IK, EVL, BCL2, AGT, COX14, KAT2B, BICC1, CLN8, CREB3L1, PPARD, MEF2A,
CACNA2D4, CHD3, PLEKHA7, HRCT1, RBM33, NUCB2, HFE, SYNPO2L, TCHP, UBE2E3, FHOD3, FAM186B, EXD1, DDHD2, REN, CTNND1, SND1, MYO9B, TMEM108, CELSR2, CCDC33, HOXD3, NIBAN2, RPP25, RGL3,
PIBF1, ZNF652, ACE, CDK14, NRG1, PRRC2A, ADCY3, MRC2, MARK3, SMG6, PDILT, ARHGAP42, HIVEP2, PDE5A, BNIP3L, ODAD2, HOXC4, APOLD1, LTBP2, TNS1, LRIG1, MARK4, ASXL3, FHIT, HOXA3,
NAA38, USP8, CHST9, ADARB2, MCL1, OR9Q1, DPEP1, ATP1B1, NPPA, DNMT1, GUCY1A1, UHRF1, BDNF, CNNM2, CFDP1, CCDC197, HECTD4, TNFRSF17, SLC8A1, ARHGEF26, TAF4, TRAPPC9, FOXP2, SLC7A1, ZBTB20,
ADK, SARNP, ADH1B, COL4A4, TBX5, GLT8D1, SULT1C3, LRP1B, ARL15, CACNA1D, PRKCA, PALM2AKAP2, ADORA1, VMP1, HOXA11, CORO7-PAM16, ANK3, IMPG1, LRP2, GEM, ZNF318, RAD52, ZNF589, MKLN1, ARL3,
KCNE4, LOC729978, SOX5, NPNT, KDF1, RSRC1, MERTK, RGS7BP, ATL1

Gene list: Systolic Pressure
Link: https://www.disgenet.org/browser/0/1/0/C0871470
